DBR1 (Homo sapiens): relations recorded in curated interaction databases

DBR1 interacts with BAG3 (BioGRID) [PMID 23824909]; CAND1 (IntAct/BioGRID) [PMID 21145461]; CLK1 (BioGRID) [PMID 26167880]; CSNK1A1 (IntAct/BioGRID) [PMID 23455922, 32707033, 35271311]; CWF19L1 (IntAct/BioGRID) [PMID 28514442, 33961781]; DHX38 (BioGRID) [PMID 26344197]; EGFR (IntAct/BioGRID) [PMID 24189400]; EP300 (BioGRID) [PMID 33742100]; FZR1 (BioGRID) [PMID 33306668]; KCTD17 (BioGRID) [PMID 26186194]; LRRK2 (IntAct) [PMID 31046837]; MAGI1 (IntAct) [PMID 28514442]; MPLKIP (IntAct/BioGRID) [PMID 28514442, 33961781]; MTREX (BioGRID) [PMID 26344197]; NTRK1 (BioGRID) [PMID 25921289]; PLK1 (IntAct/BioGRID) [PMID 25659891, 32707033]; PRKN (BioGRID) [PMID 35256949, 35509820]; PRMT1 (BioGRID) [PMID 34728620]; RAF1 (BioGRID) [PMID 36244648]; RECQL4 (BioGRID) [PMID 29229926]; SERBP1 (BioGRID) [PMID 28695742]; SPTAN1 (IntAct/BioGRID) [PMID 30021884]; TBP (BioGRID) [PMID 33961781]; TIFAB (IntAct) [PMID 32101751]; TP53 (BioGRID) [PMID 32807901].
DBR1 interacts with TP53BP1 (IntAct/BioGRID) [PMID 29656893]; TRIM67 (BioGRID) [PMID 36215168]; TULP3 (BioGRID) [PMID 33187986]; XPO1 (BioGRID) [PMID 26673895]; ZRANB1 (BioGRID) [PMID 35944360].